Organism: Macaca mulatta
Source: Gene Ontology annotations
Aspect: cellular component
Evidence codes: IEA electronic annotation

Genes annotated directly (1):
- PEX3 (peroxisomal biogenesis factor 3): part of, IEA

Further genes annotated to more specific terms (21):
A0A5F8AAQ7 APOA1 APOA2 APOA4 APOA5 APOB APOC1 APOC1A APOC2 APOC4 APOE APOH APOM BIN1 CETP CLU LCAT PCYOX1 PLA2G7 PLTP PON1

GO term: protein-lipid complex
A macromolecular complex containing separate protein and lipid molecules. Separate in this context means not covalently bound to each other.
Identifier: GO:0032994
Parent terms: is a protein-containing complex
Child terms with annotated genes: lipid tube (1); lipoprotein particle (20)
